Curated Gene Ontology annotations of one organism
Evidence codes: EXP inferred from experiment; ISS sequence or structural similarity

extracellular region (cellular component, GO:0005576)
- L0GBQ6 (Antimicrobial peptide Con22): located in, ISS
- P0DL37 (Potassium channel toxin alpha-KTx 6.21): located in, EXP PMID:24723491

Organism: Urodacus yaschenkoi
